GALNT11 (Homo sapiens): relations recorded in curated interaction databases

GALNT11 interacts with ARMC6 (IntAct/BioGRID) [PMID 28514442, 33961781]; ATF2 (BIND) [PMID 15546613]; CD3D (BioGRID) [PMID 33961781]; CLEC2D (BioGRID) [PMID 33961781]; CST9L (BioGRID) [PMID 33961781]; DHRS9 (IntAct/BioGRID) [PMID 26186194, 28514442, 33961781]; DISC1 (IntAct) [PMID 31413325]; E2F1 (BIND) [PMID 11799067]; E2F4 (BIND) [PMID 11799067, 15525513, 15782160]; FCGR3A (BioGRID) [PMID 33961781]; FLI1 (BIND) [PMID 15735734]; FNDC4 (IntAct/BioGRID) [PMID 26186194, 28514442, 33961781]; GCM1 (BIND) [PMID 15864327]; GSC2 (IntAct/BioGRID) [PMID 32296183]; HLA-DPA1 (IntAct/BioGRID) [PMID 26186194, 28514442, 33961781]; HNRNPL (BioGRID) [PMID 28611215]; JUN (BIND) [PMID 15546613]; KLK11 (IntAct/BioGRID) [PMID 26186194, 28514442, 33961781]; KLRC1 (BioGRID) [PMID 33961781]; KLRD1 (BioGRID) [PMID 33961781]; KMT2A (BIND) [PMID 15960974]; MAGEA8 (BioGRID) [PMID 33961781]; MATR3 (IntAct/BioGRID) [PMID 30021884]; MMP26 (BioGRID) [PMID 33961781]; MUC4 (HPRD) [PMID 11925450].
GALNT11 interacts with NRG1 (IntAct/BioGRID) [PMID 26186194, 28514442, 33961781]; P2RX2 (IntAct/BioGRID) [PMID 28514442, 33961781]; PDCD1 (IntAct/BioGRID) [PMID 28514442, 33961781]; PHGDH (BioGRID) [PMID 33961781]; PMEL (BioGRID) [PMID 33961781]; POLR2A (BIND) [PMID 15899964]; RBL2 (BIND) [PMID 15525513]; RNF123 (BioGRID) [PMID 29676528]; SDF4 (IntAct/BioGRID) [PMID 26186194, 28514442, 33961781]; SGTB (IntAct/BioGRID) [PMID 32296183]; SIM2 (BIND) [PMID 11782478]; SPACA1 (BioGRID) [PMID 26186194]; SUCLG2 (IntAct/BioGRID) [PMID 26186194, 28514442, 33961781]; SUZ12 (BIND) [PMID 15225548]; TAF1 (BIND) [PMID 15899964]; TMPRSS11B (IntAct/BioGRID) [PMID 28514442, 33961781]; TOR1AIP2 (IntAct/BioGRID) [PMID 28514442, 33961781]; VSIG4 (BioGRID) [PMID 26186194].